Organism: Homo sapiens
Source: Harmonizome dataset DisGeNET Gene-Disease Associations
Set type: disease
Association: gene-disease associations curated from genetic association studies
Measurement: genetic association by data aggregation from genome-wide association and other genetic association studies

Genes (9):
EFNB1 ALX3 SIX1 SIX2 MLLT10 ALX1 ALX4 CHD7 TWIST1

Gene set: Midline Facial Cleft
A congenital malformation with a cleft (gap or opening) in the midline of the face. (Human Phenotype Ontology, HP_0100629)
Link: https://www.disgenet.org/browser/0/1/0/C4022007
